# GO0035108 limb morphogenesis

Organism: Rattus norvegicus
Source: miEAA, miRWalk GO mature

microRNAs (1):
- rno-miR-23a-3p
